Organism: Rattus norvegicus
Source: Gene Ontology annotations
Aspect: biological process
Evidence codes: IBA biological aspect of ancestor; IEA electronic annotation; IMP mutant phenotype; ISO sequence orthology

Genes annotated directly (4):
- Bche (butyrylcholinesterase): involved in, IMP PMID:21771623
- Nfix (nuclear factor I X): involved in, ISO
- Six3 (SIX homeobox 3): involved in, ISO
- Tafa1 (TAFA chemokine like family member 1): involved in, IBA; IEA; ISO

Further genes annotated to more specific terms (1):
Ascl1

GO term: neuroblast differentiation
The process in which a relatively unspecialized cell acquires specialized features of a neuroblast. There are at least four stages through which the pluripotent cells of epiblast or blastula become neuroblasts.
Identifier: GO:0014016
Parent terms: is a cell differentiation; part of generation of neurons
Child terms with annotated genes: neuroblast fate commitment (1)
